Disease: eunuchism
Species: Rattus norvegicus
Database: Rat Genome Database disease ontology annotations
Description: A hypogonadism that is characterized by the lack of mature male germ cells and testicular hormones.
Identifier: DOID:5003
Synonyms: eunuchoidism; male hypogonadism
Parent terms: is a hypogonadism
Child terms with annotated genes: hypogonadotropic hypogonadism 12 with or without anosmia (2); hypogonadotropic hypogonadism 23 with or without anosmia (1)
Evidence codes: ISO sequence orthology

Genes annotated directly (4):
- Dpyd (dihydropyrimidine dehydrogenase): ISO from ClinVar PMID:10071185
- Nr5a1 (nuclear receptor subfamily 5, group A, member 1): ISO from ClinVar PMID:25741868
- Prmt7 (protein arginine methyltransferase 7): ISO from ClinVar
- Sncb (synuclein, beta): ISO from ClinVar PMID:15365127

Further genes annotated to more specific terms (3):
Gnrhr Lhb Gnrh1
